microRNA set: AC007639.1
Species: Homo sapiens
Database: miEAA, NPInter mature

microRNAs (1):
- hsa-miR-106a-3p
